Transcription factor: SUT2 (Sut2p)
Species: Saccharomyces cerevisiae
Database: TFLink, small-scale evidence

Targets (13):
- UPC2 (Upc2p): tag visualisation by enzyme assay [Yeastract]; PMID 24170807, 26448198
- MGA1 (Mga1p): tag visualisation by enzyme assay [Yeastract]; PMID 24170807, 26448198
- RHO3 (Rho family GTPase RHO3): tag visualisation by enzyme assay [Yeastract]; PMID 24170807, 26448198
- FHN1 (Fhn1p): tag visualisation by enzyme assay [Yeastract]; PMID 24170807, 26448198
- PRR2 (serine/threonine protein kinase PRR2): tag visualisation by enzyme assay [Yeastract]; PMID 23872066, 24170807
- SCT1 (bifunctional glycerol-3-phosphate/glycerone-phosphate O-acyltransferase SCT1): tag visualisation by enzyme assay [Yeastract]; PMID 24170807, 26448198
- MSN4 (stress-responsive transcriptional activator MSN4): tag visualisation by enzyme assay [Yeastract]; PMID 24170807, 26448198
- FUS1 (Fus1p): tag visualisation by enzyme assay [Yeastract]; PMID 23872066, 24170807
- NPR1 (serine/threonine protein kinase NPR1): tag visualisation by enzyme assay [Yeastract]; PMID 24170807, 26448198
- NCE102 (Nce102p): tag visualisation by enzyme assay [Yeastract]; PMID 23872066, 24170807
- HAP4 (transcription factor HAP4): tag visualisation by enzyme assay [Yeastract]; PMID 24170807, 26448198
- RHO5 (Rho family GTPase RHO5): array technology/partial DNA sequence identification by hybridization,tag visualisation by enzyme assay [Yeastract]; PMID 20385592, 23872066, 24170807
- GAT2 (Gat2p): tag visualisation by enzyme assay [Yeastract]; PMID 24170807, 26448198
